Organism: Rattus norvegicus
Source: Gene Ontology annotations
Aspect: molecular function
Evidence codes: IEA electronic annotation; ISO sequence orthology; ISS sequence or structural similarity

Genes annotated directly (3):
- Rnf168 (ring finger protein 168): enables, ISO
- Huwe1: enables, ISS; ISO
- Dtx3l: enables, IEA; ISO

Further genes annotated to more specific terms (11):
- G2e3
- Hltf (helicase-like transcription factor)
- Msl2 (MSL complex subunit 2)
- Pcgf3 (polycomb group ring finger 3)
- Pcgf5 (polycomb group ring finger 5)
- Phf7 (PHD finger protein 7)
- Rnf2 (ring finger protein 2)
- Rnf20 (ring finger protein 20)
- Trim37 (tripartite motif-containing 37)
- Ubr2
- Uhrf1 (ubiquitin-like with PHD and ring finger domains 1)

GO term: histone ubiquitin ligase activity
Catalysis of the transfer of ubiquitin to a histone substrate.
Identifier: GO:0140852
Parent terms: is a ubiquitin protein ligase activity; is a histone modifying activity
Child terms with annotated genes: histone H2A ubiquitin ligase activity (6); histone H2B ubiquitin ligase activity (2); histone H3 ubiquitin ligase activity (4); histone H4 ubiquitin ligase activity (1)
